Organism: Arabidopsis thaliana
Source: Gene Ontology annotations
Aspect: cellular component
Evidence codes: IBA biological aspect of ancestor; IDA direct assay

Genes annotated directly (7):
- ATVPS33 (Sec1/munc18-like (SM) proteins superfamily): part of, IDA PMID:29463724; IBA
- AT1G12470 (zinc ion binding protein): part of, IDA PMID:29463724
- VPS11 (vacuolar protein sorting 11): part of, IDA PMID:29463724
- SETH5 (transducin family protein / WD-40 repeat family protein): part of, IBA
- VCL1 (vacuoleless1 (VCL1)): part of, IDA PMID:29463724
- AT1G22860 (Vacuolar sorting protein 39): part of, IDA PMID:29463724; IBA
- VAMP727 (vesicle-associated membrane protein 727): part of, IDA PMID:29463724; IBA

GO term: CORVET complex
A multimeric protein complex that acts as an endosomal tethering complex (CORVET = class C core vacuole/endosome tethering) by cooperating with Rab GTPases to capture endosomal vesicles and trap them prior to the action of SNAREs; the complex is involved in endo-lysosomal biogenesis and required for transport between endosome and vacuole. The Saccharomyces cerevisiae complex contains Vps8p, Vps3p, Pep5p, Vps16p, Pep3p, and Vps33p.
Identifier: GO:0033263
Parent terms: is a vesicle tethering complex; part of endosome
